GO term: modification-dependent protein catabolic process
Species: Schizosaccharomyces pombe
Database: Gene Ontology annotations
Description: The chemical reactions and pathways resulting in the breakdown of a protein or peptide by hydrolysis of its peptide bonds, initiated by the covalent modification of the target protein.
Identifier: GO:0019941
Synonyms: modification-dependent protein breakdown; modification-dependent protein catabolism; modification-dependent protein degradation; modification-dependent proteolysis; modification-initiated protein catabolic process; modification-initiated protein catabolism
Parent terms: is a protein catabolic process; is a modification-dependent macromolecule catabolic process
Child terms with annotated genes: ubiquitin-dependent protein catabolic process (178); oxidation-dependent protein catabolic process (1)
Aspect: biological process
Evidence codes: IBA biological aspect of ancestor

Genes annotated directly: involved in, IBA (6):
ubi2, ubi5, ubi4, ubi1, ned8, ubi3

Further genes annotated to more specific terms (178):
SPOM_SPCC1739.01, ubc7, pof5, doa10, rhp6, gid9, mub1, sfp47, dsk2, cut20, rpn10, fbh1, vps28, pof13, cdt2, ipa1, pub2, rpt6, cul1, nnk1, bop1, nuc2, def1, gid1, rpn3,
pof9, ear1, rhp23, rpt5, mot2, vps32, dsc5, apc15, elc1, cul3, csn3, ubx3, rpn11, pre5, apc10, rpn1301, SPOM_SPAC2F3.16, dbl4, rfp1, cut8, gid7, pre10, rkr1, rpt4, lon1,
rpt2, ubc11, bro1, SPOM_SPBC1E8.02, pre6, fub1, rqc2, gid2, rpt3, rnf10, pre4, pib1, rpn501, dsc1, vps25, bsd1, ubc4, pre8, rpn9, rpt1, lub1, fes1, pup3, pof12, rbx1,
uba1, ubp14, cdc48, san1, ubx2, mud1, rpn12, ubp3, hse1, cut4, slx8, cut23, ubr11, scl1, sst6, htr12, ist1, pam1, pof10, itt1, did2, dbl5, npl4, pub3, btb3,
ufd1, vps20, ate1, rpn2, hul5, ubp6, rpn6, vps24, ubc1, rqc1, cps3, pup1, ubx4, rhp7, fub2, pof3, gid8, cul4, ubc15, ubp2, vps36, pof7, sst2, apc11, hrd1,
gid5, rpn8, fzr2, apc13, htr11, rpn502, apc2, ptr1, pof2, vps4, sst4, rpn1302, srw1, pts1, slp1, glm1, pub1, pof14, ubr1, rqt4, ubc8, ddb1, pre3, mfr1, rfp2,
pre1, did4, cut9, ckn1, ubc6, rpn7, pre9, uch1, bag102, dot2, skp1, tre1, SPOM_SPAC12B10.01C, ubc14, fzr3, mts4, apc5, mpe1, pup2, txl1, hcn1, pof11, apc14, pof1, uch2,
ufd2, pop1, pop2
